positive regulation of cytosolic calcium ion concentration involved in egg activation
Homo sapiens, Gene Ontology annotations

The process that increases the concentration of calcium ions in the cytosol after fertilization or the physiological activation of an egg.

Identifier: GO:0060470
Synonyms: elevation of cytosolic calcium ion concentration involved in egg activation
Parent terms: is a positive regulation of cytosolic calcium ion concentration; part of egg activation
Aspect: biological process
Evidence codes: IBA biological aspect of ancestor; IDA direct assay; IEA electronic annotation

Genes annotated directly (1):
- PLCZ1 (phospholipase C zeta 1): involved in, IDA PMID:18322275; IDA PMID:26116451; IBA; IEA
